subcuneiform nucleus
Mus musculus, Enrichr library Allen Brain Atlas

Set type: genes expressed above or below the brain average in a brain structure
Resource: http://www.brain-map.org/

Up-regulated or higher (301):
C12ORF29, Rnaseh2c, Chic2, S1pr2, Fut7, Gstcd, Fermt1, Nup42, Unc13c, Ubxn2a, Pla2g4c, Cfap184, Ighmbp2, Guca2b, Thbs2, Gcgr, Shroom4, Abcc1, Btn1a1, Commd9, Plag1, Sack1g, Ankrd44, Med1, Sun3,
Fbxl4, Plce1, Cgrrf1, C19ORF38, C19ORF40, Wnt10b, Smpd2, Ca1, Tacr2, Rmi1, B3galt5, Xkr6, Drd5, Gimap6, Vsig8, Htr2c, Sema3f, Znrf4, Ly6g6d, E2f2, Rhoh, Oas2, Rnaseh2b, Atm, Ttyh2,
Slc16a3, Grpel2, Tnks, Stat5a, Mgat4c, Nol12, Gng5, Emilin1, Pdcd2l, Ywhaz, Mettl13, Il1f10, Frrs1, Slc37a1, Pfn4, Myl9, Nipal2, Sf3b4, Mtnr1b, Hpgd, Antkmt, Npr1, Evi2a, Abhd15, Zfhx4,
Mxd4, Bnc2, Sox10, Atp8b3, Rgs9bp, Bud23, Krt26, Cyth4, Plin5, Paqr6, Cnot6, Gdf3, Rdx, Lancl3, Chrna9, Il24, Clec11a, Cubn, Nid2, Dhx35, Wrn, Kcnk15, Crygb, Wt1, Ahnak,
Ripor3, Plch1, Adgrg1, Crispld2, Cpxm2, Nsun4, Mcm5, Spint1, Ckmt2, Antxr2, Pms2, Vsig10l, Lrriq4, Peds1, Terf2ip, Fnta, Nemp1, Itgae, Cpm, Rnase12, Or51d1, Tcf7l1, Bfsp1, Rufy1, Trim36,
Il33, Anapc1, Ctps1, Unc45b, Stk33, Exosc5, Mos, Cst8, Rpp25, Dynlt5, Slc47a1, ZNF420, Ccdc82, Pax5, Lypd6b, Sall2, Atxn1, Tmem150b, Or8i2, C11ORF86, Chrdl1, Abca1, Npnt, Qdpr, Rpp30,
LOC100129520, Sema6a, Apoc4, Rhbdl2, Nhej1, Cited1, Socs4, Crybb2, Ca7, Aldoc, Rasa4, Mmp10, Cdh4, Yars2, Fbxl9, Pdcd1lg2, Vwce, Adgrg6, Gsc, Pth2r, Mecp2, Apoh, Wnk4, LTO1, Mgp,
Pcolce2, Rel, Amt, C6ORF201, Kcnq1, Cecr2, Mageb5, Rnd1, Usp25, Orc3, Top1mt, Adsl, Gpr183, Washc4, DEFB116, Vash2, Ube3d, Nek3, Sema7a, Pnp, Hars1, Hilpda, Slc26a11, Cygb, C16ORF54,
Or51f2, Fer1l5, Slc6a11, Vsx1, Rangap1, Ap1m2, Mtbp, Tifa, Comtd1, Acoxl, Nell1, Neurod4, Tsks, Parp12, Lsm2, Mobp, Recql4, Shisal2b, Ankmy1, Mmp27, Cip2a, Nr0b1, Dpys, Tspo2, Slc6a20b,
Abcc6, Hnf1a, Il20, Diaph1, Crygn, Or4b1, Upk2, Zdhhc12, Bcl7b, Ninl, Slc7a6, Vps37d, Phtf1, Decr1, S100a1, Msc, Zmym1, Krt79, Phldb1, Ppl, Coasy, Syt2, Psat1, Pign, Xaf1,
Unc119, Ephb1, Igdcc4, Ugdh, Pcca, SLFN12L, Mog, Kcnj2, Sars2, Nkain4, C2ORF76, Chtf18, Cyth2, Kctd10, Ninj2, Commd1, Awat2, Eaf1, Coxfa4l2, Hus1, Tlr3, Plcxd3, Rps20, Clvs2, Wnt5b,
Ifna4, Pthlh, Slc13a1, S100a14, Chat, Igsf10, Cdh24, Cntn2, Wbp2nl, Minpp1, Col11a2, Ppat, Txk, Chrm2, Hes6, Zfp551, Prkag3, Glul, Th, ZNF449, Gip, Ezr, Fntb, Cbln3, Gipc2,
Csad

Down-regulated or lower (300):
Abhd2, Abhd5, Actbl2, Acvr1c, Adam11, Adam19, Adamts18, Adamts6, Adgrv1, Agmo, Ahsg, Ak4, Aldh1a3, Alkbh1, Alpk2, Alpk3, Ambra1, Ankrd28, Ap3b1, Aplf, Apob, Aqr, Arf6, Arhgap20, Arhgef16,
Arpc2, Arrdc2, Asf1b, Asnsd1, Avl9, B3galt1, B4galt4, Bace2, Bcl3, Bicc1, Blvrb, Brip1, Bsx, Bysl, C10ORF62, C17ORF50, C19ORF57, C20ORF173, C22ORF23, C2ORF50, C2ORF88, C4ORF22, C9ORF116, C9ORF9, Camk1g,
Catsper3, Ccdc117, Ccdc134, Ccdc63, Ccnl1, Cd180, Cdca7, Cenpn, Cftr, Chek1, Chmp2b, Chmp6, Chrac1, Cimip2b, Cmpk1, Cnot6l, Cnot8, COMMD3-BMI1, Coq8b, Cpa3, Cpne2, Cryba4, Ctdp1, Ctxn2, Cxcr1,
Cxcr4, Cyb5r4, Cyp17a1, Cyp2u1, Dapk2, Dctn4, Ddah2, Ddit4l, Ddx3y, Depdc7, Dlgap5, Dmbt1, Dnaja4, Dppa4, Drc10, Dsp, Dusp4, Eapp, Eif2s1, Emp3, Entpd5, Entrep1, Eps8l3, Esr2, Evi2b,
Exoc3l2, Exosc4, F13a1, Fabp3, Fam167a, Fam53a, Fam76a, Fancg, Fanci, Fcgbp, Fermt2, Filip1, Fosl1, Foxi3, Fpgs, Fxyd1, Fyb2, Galc, Galnt4, Galr2, Gas2l1, Gcnt1, Gemin5, Gfra3, Gli1,
Gml, Gpa33, Gpr142, Gpr179, Greb1l, Grhl2, Gsx1, H2az2, Haus1, Hmgb4, Hoxb1, Hrh1, Hs2st1, Hscb, Hsd17b10, Hsf2, Ifit1, Igfbp1, Il4, Impg2, Iqce, Itga1, Kcnk7, Kif11, Klf6,
Krt20, Krt4, Lemd3, Lin9, Lrch2, Lrrc8d, Lsm10, Lsp1, Lypd3, Mageb1, Mcm4, Mcrs1, Mfsd12, Mgam, Mier2, Mif4gd, Mov10l1, Mpeg1, Mrgprx2, Mrpl50, Mtx2, Mycbp, Myh3, Ndp, Ndufa7,
Nek8, Nfia, Nrarp, Nsmce1, Nsun6, Nxn, Obscn, Or10v1, Or13g1, OR1S1, Or4m1, Or6n1, Or9q1, Osgin1, P2rx2, Pcdh9, Pcdhb1, Pcgf1, Pdia2, Pebp4, Phf21b, Phox2a, Pkd2l2, Plac8l1, Pmepa1,
Poc1a, Ppih, Ppil6, Ppm1m, Ppp1r2, Prdm5, Prdx6, Prkab1, Prss41, Psmd8, Ptbp2, Ptgr1, Ptgs2, Ramp2, Raver1, Rfx3, Rfxank, Rin3, Riox2, Ripk3, Rmnd5b, Rpap3, Rsad2, RSPH3, Sall3,
Scarb1, Sebox, Sec16a, Selp, Sephs1, Sfxn2, Shmt1, Sim1, Slc10a1, Rfc1, Slc22a3, Slc25a32, Slc25a35, Slc26a2, Slc35b3, Slc35d1, Slc35d2, Slc5a9, Slc75a1, SLCO6A1, Smtnl2, Snx5, Socs3, Spaca1, Spcs2,
Spen, Spn, Srebf1, Stat4, Strc, Stx3, Stxbp2, Sult1c2, Susd3, Sycn, Syde2, Taf12, Taf6, Taf9b, Tarm1, TAS2R7, Tbc1d10c, Tbck, Tbx6, Tfap2d, Thumpd1, Tlr9, Tm7sf2, Tmem121, Tmem183a,
Tmem209, Tmem247, Tmem38b, Tmem52, Tmlhe, Tnfrsf11b, Togaram2, Trpm1, Tshr, Tstd2, Ttl, Umod, Utp25, Wdr74, Xcl1, Xkr9, Xrra1, Yap1, Zfp3, Zfp608, Zfp865, ZNF180, ZNF25, Zw10, Zxdc
